PMC6154840 F1
Homo sapiens, Enrichr library PFOCR Pathways 2023

Study: PMC6154840
Set type: genes read from a pathway figure of a published paper
Resource: https://pfocr.wikipathways.org/

Genes (14):
- ECT2 (epithelial cell transforming 2)
- ELF3 (E74 like ETS transcription factor 3)
- GLI1 (GLI family zinc finger 1)
- HHAT (hedgehog acyltransferase)
- KRAS (KRas proto-oncogene, GTPase)
- MMP10 (matrix metallopeptidase 10)
- NOTCH3 (notch receptor 3)
- PAK1 (p21 (RAC1) activated kinase 1)
- PTCH1 (patched 1)
- RAC1 (Rac family small GTPase 1)
- SHH (sonic hedgehog signaling molecule)
- SMO (smoothened, frizzled class receptor)
- SOX2 (SRY-box transcription factor 2)
- SUFU (SUFU negative regulator of hedgehog signaling)
